# membrane (part 1 of 2)

Organism: Danio rerio
Source: Gene Ontology annotations
Aspect: cellular component
Further genes annotated only to more specific terms: 2207
Evidence codes: EXP inferred from experiment; IBA biological aspect of ancestor; IC inferred by curator; IDA direct assay; IEA electronic annotation; ISS sequence or structural similarity; NAS non-traceable author statement; TAS traceable author statement

A lipid bilayer along with all the proteins and protein complexes embedded in it and attached to it.

Genes annotated directly (61):
- s1pr1 (sphingosine-1-phosphate receptor 1): located in, IC PMID:11112429; IEA
- aida (axin interactor, dorsalization associated): is active in, IBA | located in, IDA PMID:25117763
- psen1 (presenilin 1): located in, IDA PMID:10521267; IEA; ISS; ISS PMID:10521267
- jag1a (jagged canonical Notch ligand 1a): located in, NAS PMID:15830385; IEA
- pcdh19 (protocadherin 19): located in, IDA PMID:27787195; IEA
- popdc1 (popeye domain cAMP effector 1): located in, EXP PMID:26642364; IEA; ISS
- bncr (bouncer): is active in, IBA | located in, IDA (part of unfertilized egg) PMID:30190407
- ctnnb1 (catenin beta 1): located in, IDA PMID:15703282
- igf1rb (insulin like growth factor 1b receptor): located in, IEA; ISS PMID:11956169
- slc51a (solute carrier family 51 member A): is active in, IBA | located in, ISS; IEA
- neu3.3 (sialidase 3 (membrane sialidase), tandem duplicate 3): located in, IDA PMID:17708749
- p2rx3a (purinergic receptor P2X, ligand-gated ion channel, 3a): located in, IEA; ISS PMID:10987841
- vap (vascular associated protein): located in, IDA PMID:22510405
- jag1b (jagged canonical Notch ligand 1b): located in, NAS PMID:15830385; IEA
- plxna4 (plexin A4): located in, ISS PMID:15229183
- robo4 (roundabout, axon guidance receptor, homolog 4 (Drosophila)): located in, ISS PMID:15849270
- cd59a (CD59 molecule (CD59 blood group) a): located in, IDA PMID:23707788; IEA
- timm23a (translocase of inner mitochondrial membrane 23 homolog a (yeast)): located in, TAS PMID:12191765
- drd2l (dopamine receptor D2 like): located in, IEA; ISS PMID:15188433
- il1rapl2 (interleukin 1 receptor accessory protein like 2): located in, IDA PMID:25139857; IEA
- cacnb1 (calcium voltage-gated channel auxiliary subunit beta 1): located in, ISS PMID:16368137
- xgb (x globin): located in, IDA PMID:21949889
- slc38a9 (solute carrier family 38 member 9): located in, IDA PMID:29872228
- trpv6 (transient receptor potential cation channel, subfamily V, member 6): located in, IEA; ISS PMID:15947067
- has3 (hyaluronan synthase 3): located in, NAS PMID:14729574; IEA
- tmpoa (thymopoietin a): located in, IDA PMID:12734396
- gng2 (G protein subunit gamma 2): located in, IDA PMID:19786091
- otop1 (otopetrin 1): is active in, IDA PMID:31160780 | located in, IEA; ISS PMID:15480759
- pcdh15a (protocadherin-related 15a): located in, IEA; ISS PMID:15634702
- cdh1 (cadherin 1, type 1, E-cadherin (epithelial)): located in, IDA PMID:15703282; IDA PMID:17728346; IEA; ISS PMID:15689372
- cftr (CF transmembrane conductance regulator): located in, IDA PMID:27912062; IEA; ISS
- pikfyve (phosphoinositide kinase, FYVE finger containing): located in, IDA PMID:18558518
- npy2r (neuropeptide Y receptor Y2): located in, IC PMID:14743318; IEA
- kcnma1a (potassium calcium-activated channel subfamily M alpha 1a): located in, IDA PMID:22139424; IEA
- glra1 (glycine receptor, alpha 1): located in, IDA PMID:26344198; IEA
- vangl2 (VANGL planar cell polarity protein 2): located in, NAS PMID:11780127; IEA
- or91a3 (odorant receptor, family 91, subfamily A, member 3): is active in, IBA | located in, IDA PMID:21124770; IEA
- slc26a5 (solute carrier family 26 member 5): located in, IEA; ISS PMID:17272340
- p2rx4a (purinergic receptor P2X, ligand-gated ion channel, 4a): located in, IDA PMID:22535247; IDA PMID:24082111; IDA PMID:27071117; IEA
- ifngr2 (interferon gamma receptor 2): located in, NAS PMID:17371995
- igf1ra (insulin like growth factor 1a receptor): located in, IEA; ISS PMID:11956169
- rho (rhodopsin): located in, IEA; ISS; ISS PMID:26098991
- fxyd11 (FXYD domain containing ion transport regulator 11): located in, IDA PMID:21423371; IEA
- il20ra (interleukin 20 receptor subunit alpha): located in, NAS PMID:17371995
- slc40a1 (solute carrier family 40 member 1): located in, IEA; ISS PMID:10693807
- taar13c (trace amine associated receptor 13c): located in, IDA PMID:27323929; IEA
- scrib (scribble planar cell polarity protein): located in, IDA PMID:15829519; IEA
- il17rd (interleukin 17 receptor D): located in, IEA; ISS PMID:11802165
- nhsl1b (NHS-like 1b): located in, IDA PMID:21693519
- dld (deltaD): located in, IDA PMID:17196985; IEA
- has1 (hyaluronan synthase 1): located in, NAS PMID:14729574; IEA
- psenen (presenilin enhancer, gamma-secretase subunit): located in, NAS PMID:16507571; ISS; IEA
- rpe65c (retinoid isomerohydrolase RPE65 c): located in, IDA PMID:21676174
- rhcgb (Rh family C glycoprotein b): located in, IEA; ISS PMID:17686885
- apnl (actinoporin-like protein): located in, IDA PMID:16737440
- alk (ALK receptor tyrosine kinase): located in, IEA; ISS PMID:14961282
- mymk (myomaker, myoblast fusion factor): located in, IDA PMID:29078404; IEA
- plxna3 (plexin A3): located in, IDA PMID:25565389; IEA
- nitr9 (novel immune-type receptor 9): located in, ISS PMID:17891481
- ptprub (protein tyrosine phosphatase receptor type Ub): located in, IEA; ISS PMID:15226256
- crfb2 (cytokine receptor family member b2): located in, NAS PMID:17371995

Genes annotated directly: located in, IEA (3075):
ksr1a, zgc:158427, ptprjb.2, ppm1na, slc41a2a, cyria, gbgt1l6, slc2a13b, gpr153, mmp16b, pde3a, ugt1a2, sema7a, plcd1b, laptm5, mrc2, osbp2b, elovl1b, cngb3.2, taar14h, tmem182a, qrfprb, olfcq5, rhcgl1, tmem198ab,
ndfip2, lhfpl2b, epha8, slc37a4b, myadml2, si:dkey-206f10.1, gphra, cds1, kcnk7, cyp2k21, cacng8a, dlk2, tmem235b, jak1, itga1, taar14a, pcdh1g1, epha3, nradd, taar10c, adora3a.2, tmprss6, ms4a17a.2, slc36a4, si:dkey-126h10.1,
olfcq19, ptchd3l, ltb4r2a, slc26a6.2, ugt1a5, ptprz1a, si:ch211-276k2.2, slc7a2, si:ch73-127m5.1, ank2b, hcn3, smim20, ora3.1, grin3bb, atp6ap1la, tmem176, kcnk4b, tnfrsfa, slc7a14b, aph1b, ncam2a, si:dkey-238d18.5, slc1a9, tmem120aa, rusf1,
olfcq6, cnga1a, tmem200ca, si:dkey-1d7.3, trarg1b, cldn10e, cd58, p2ry8, or42a7, chrnb4, slc33a2, tmeff2a, smim13, stxbp1a, or90b1, gcnt7, nlgn2a, pkn2b, cirop, entrep1, slc61a1, tmem14cb, slc43a3a, mchr1b, uts2r5,
lrrc3, si:dkey-222h21.12, slc17a6b, slc22a6l, gpr184, sypb, mfn2, pcdh18b, sprn, ndufs4, taar12i, cdh27, slc4a7, tmem131l, cd44b, miso1, ptgfr, syt7b, chrm4a, diras2, sgms2a, cd28, cyp2j20, fut7, flot2a,
pcdh18a, cldna, atp10b, olfcg2, ubxn6, zgc:123297, vcam1b, scamp2l, sypl1, mmp15b, stk24b, atp11b, alox5ap, smo, edem1, slc35a2, tecpr1a, atp6ap1lb, zgc:165507, dcbld1, olfcd2, kcnk12, slc35g1, ano3, vstm5,
gria2a, slc35c1, agtr1b, clstn1, smim12, ptger4a, zgc:172282, fat3b, npffr1l3, taar14l, slc5a3a, st7l, adgrg3, ogfrl1, taar12h, slco2b1, fam163ab, tlcd2, ext1a, ghsra, greb1, pcdh1g29, slc22a23b, gabrb4, slc29a4a,
il21r.2, smim22, yipf5, rxfp3.3b, mansc1, abca1a, chrna9b, si:ch73-173p19.2, syt1b, eps15l1a, disp3, ykt6, fas, tspan7, ugt5a2, asic1a, si:ch211-200p22.4, adrb3b, lrfn2b, cysltr3, pde3b, gpr179, grin3ba, stx18, tmem42a,
ryr1b, slc66a2, clcn5a, lepr, ntrk1, kcnk5a, sstr3a, chrnb1l, gpr31, ltk, syt6b, slc2a1c, syngr1b, fam171a2b, lrfn5a, cd2, ptger1c, sytl5, immp2l, slc8a3, hs2st1b, kcnt2b, tom1l2b, tlcd3a, cldn28,
sema4gb, slc9a7, taar19s, cntnap3, bmpr1ab, kcnn1a, dlg4b, olfcn1, hs6st3a, pkn1a, hpse, pex5lb, gpbar1, chrm3b, acbd5b, cyp17a1, slc34a2b, cldn15lb, slc39a13, zgc:165573, cog3, taar10, thsd7ab, olfcq9, ankhb,
olfcq13, si:ch211-213o11.11, slc35f1, kcnj12a, agtrap, asic1c, slc2a5, or90h3, tmem100a, rims3, dennd5b, lrp2b, taar20t, tmem237b, irge4, ugt5b1, psap, s1pr4, p2ry6, grik2, taar19t, slc16a8, kcnj15, atp8a2, gpr55bp,
si:ch211-225b11.1, abcb11b, slc39a9, parietopsin, rgs7a, prss12, opn1lw1, cyp19a1a, or55a4, or42d3, lgr6, mfsd11, kcnj3b, slc29a2, taar20w, sema5bb, mlnr, b3gnt5a, paqr9, dlg3, vps29, mc5ra, fat1a, taar14j, si:dkey-106n21.1,
htr1fa, trpm5, gcnt4b.1, dpep2, tsnare1, rhbdf1a, cacna1sa, ccr12b.2, abcb10, itgam.1, mtnr1aa, clstn2a, il7r, sema6d, tnfsf11, si:ch211-149k23.9, cyp2aa7, adam19a, gpr83, or93a7, elovl8b, atp6ap2, bet1, or64c1, f2rl2,
spint2, hephl1b, cdh13, gcnt4b.2, sh2b2, atp6v1c1a, gpm6bb, calcrl2, itpripl2, or62c5, slc13a4, dlg1b, cacna1ha, cldn26, elfn2a, trhde.1, ppm1bb, si:ch211-264f5.2, nras, trpc2a, ext2, thbd, gramd1c, tspan18b, ugt8,
cnksr2b, pdzk1ip1, sypl2a, adgre5b.3, csmd1b, si:dkey-13p1.4, taar20i, dennd5a, slc24a1, si:ch211-286o17.1, or93a8, slc23a1, cltca, si:dkey-11f4.20, tlcd4b, sspn, asap2a, si:ch211-51a6.2, gabrr2b, smpd2b, pcdh2a10, adgrb1a, mtnr1bb, or55d1, asic4a,
kcne4, abca2, pkn1b, bin1a, vegfba, ttyh3a, nrxn1b, myadma, adgre14, cadm2a, cngb3.1, slc12a10.2, slc13a1, cd34, mul3, gabrr2a, map3k13, tmem236, edar, ogfr, olfck1, cacna1ib, megf8, sstr1a, adrb3a,
gpr142, cdh12a, slc1a6, si:dkey-175m17.6, ttyh2l, prkacaa, cdc50c, ggt1a, lifra, adgrf3a, prrt2, opn1mw4, cacna2d2a, mctp1b, gpr132a, elfn1b, tlr4al, si:dkey-247m21.3, mctp2b, mhc2dga, sypl2b, xkr6b, slc6a11b, atp2a2b, lmln,
slco1f4, si:dkey-83h2.2, mims1a, mt-nd1, si:dkey-163m14.6, slc23a2, taar19b, hcn4, cnga1b, si:dkey-246g23.2, gpr34l, efnb3a, si:dkey-160o24.3, fam8a1a, mpv17l, slc25a23b, ryr1a, bnip4, slc25a10a, slc25a22b, rxfp2a, scarb2c, avpr2ab, rxfp3.3a1, cngb1a,
ephb1, chrnb5b, rxfp2l, chic2, itga7, chst12b.3, rmdn2, selp, pcdh2a29, rxfp3.2a, slc18a3a, chrnb2, si:dkey-42l23.4, slc4a10a, olfce2, slc39a14, itga11b, si:ch211-132b12.2, c5ar1, synpra, olfcg9, palm2akap2, si:dkey-30c15.12, tmem47, or80a10,
rhbdf1b, ssc4d, sstr3b, slc4a2b, scarb1, pnpla6, tmc6b, npy2rl, grm6b, or30by2, syne2a, atp2b2, si:ch211-222e20.7, fndc3ba, slc39a10, rxfp3.2b, mmd, si:ch211-149e23.4, slc47a2.2, chpt1, shisa3, taar12m, ano10b, or70a8, ccr9a,
grik1b, slc26a1, slc35f3a, slc41a2b, slc12a7b, drd6b, gpr34b, chrna10a, blcap, lrp5, tmem196b, cacna1ea, ankha, lrp11, tas2r202, trpc3, vasna, acvr2ab, si:ch73-383l1.1, syt8, kitb, olfcq15, csf1rb, fibcd1a, si:dkey-23c22.9,
sstr2b, si:ch73-193i2.2, ano9a, aig1, adgrb2, scamp5b, gcgrb, jph3a, stx3a, slc35a5, mhc2d4b, clcn1b, cers4a, ora5, zmp:0000000801, cd248b, smpd2a, abhd14a, tmed4, or93a1, ora1, matk, gpr20, tmbim1a, si:dkey-119m7.4,
gpr158b, gp9, slc5a3b, valopb, slc7a7, si:ch73-236j9.2, ano8a, nectin4b, slc25a17l, lpar2b, cyyr1, slc16a6b, slco1f3, ptch2, pcdh1g28, olfcs2, mfng, zgc:153759, slc4a5b, cdh16, cxcr2, si:ch211-283g2.1, vps45, hephl1a, si:ch1073-440p11.2,
myadmb, rnf175, kcna2b, cldn15la, sorcs2, mrasb, glra4a, otoa, otofb, tm9sf1, pcdh8.2, slc60a1b, taar20c1, si:ch211-191a24.4, mfn1a, dchs2, ptprjb.1, pcnx4, ptprk, immp1l, rnf145b, pkd1a, si:ch73-350k19.1, mfn1b, slc22a23a,
fut8b, slc71a1-1, reep3a, tmprss4b, mfsd2ab, lrrc4bb, serp2, opn4a, osmr, dnm3b, chst8, gal3st2, nilt9, gpr45, trdn, cckbra, pcnx2, tecpr1b, abcc10, slc9a1a, kras, or90g2, si:cabz01093077.1, tm7sf3, efna5a,
parla, tmc1, kcnj1a.4, tmbim4, aadac, cxcr3.1, or55a3, adcy9a, or92a1, slc4a2a, edem2, cldng, vps26bl, efna5b, cers3b, antxr2b, atp8b4, olfcu1, slc37a2, vegfab, plppr3b, mgat3a, tmem218, fut9b.6, palm1a,
rom1b, slc4a4b, tmem235a, gcnt3, atp10a, abcc6a, cckar, slc7a8b, ms4a17a.1, mslna, ext1b, si:ch73-236c18.3, slc35a4, slc15a1a, kcnh1a, gnb3a, rnf145a, ogfr1, si:ch211-132b12.6, tmprss3b, slc8a2a, stom, rnf215, clrn2, zgc:101048,
cacna2d4b, tlr5a, cnnm2b, kcnh2a, tspan18a, chst11, epha4b, pcdh15b, slc38a4, ficd, itgam.3, ncam2b, pcdh2a7, dlb, kcnj4, acvr1c, asap1a, kcnq2b, mtnr1al, gpr35b, myof, kcnj9, sgcd, si:ch211-238p8.31, tmem198aa,
ednrbb, rims2b, slc25a51b, ap2m1b, ano2b, lrp1ba, sc:d189, anpepla, rap1ab, mc3r, frem1a, tlcd4a, slc31a2, si:ch73-160i9.1, opn4xa, kcnk20, cyp19a1b, slc20a1b, mtcl2, mpp1, ano5a, fgfr2, cdh30, adgrl4, slc30a4,
ripk4, slc30a7, tm2d1, tmem176l.1, adgrd2, grin2bb, slc16a7, mpp2a, slc7a11, grin2db, frs2b, zdhhc24, gpr22a, kcnq5b, pde6b, nrxn3a, bnip3, tas2r3, lrfn5b, slc12a2l, tmem178a, lamp2, robo3, pcdh2a22, itga3a,
gga1, lrrc3cb, nat14, si:ch211-121a2.4, slc25a23a, kcnj12b, nalcn, b3gnt3.2, opn1mw1, sema5ba, si:dkey-11f4.16, fgfr1a, hcar1-3, cldnf, ifi27.4, nlgn3b, si:cabz01112025.1, ms4a17a.5, cdc50ab, tmprss9, efna4, pcdh2a33, casr, fndc5a, glipr1a,
sdc3, sema4f, zanl, snx8b, cdhr1a, acer2, malrd1, tmem181, mtcl3b, atrn, pcdh1g5, paqr4b, dysf, cmtm7, ryr2b, asphd2, slco3a1a, atp8a1, si:dkeyp-104h9.5, chst10, tmco1, pgap6, rprma, nrxn1a, si:ch211-238p8.35,
tmeff2b, ccr11.1, insra, trpv1, si:cabz01083442.1, calcr, grm2a, kcnh4b, fer1l6, fzd5, plpp1b, best4, otofa, ank3a, snphb, tmcc2, tmem107l, rnf182, ppm1ab, tspan34a, slc5a9, cyp2aa8, izumo1, adgrv1, cacna1db,
prrt1, slc4a3, abcc8, dcbld2, taar19h, cacng8b, paqr7a, cdh22, adgrl1b, mdga2a, htr6, zgc:63863, vamp7, ptprh, hpse2, abcc1, wu:fj42b12, syne3, gprc5ba, prrt4a, zmp:0000001069, slc22a13a, bcam, ackr4b, mamdc2b,
unm_sa1614, yipf4, slc71a2a, slc25a38b, npr2, chrna2b, slc39a5, man1a1, cacna1ba, ubac2, uqcrc2a, tm2d2, trpc6a, itga2.3, syt10, tmem8b, olfcq18, samd8a, jtb, lrrc4cb, ms4a17a.9, cldn10d, tmem87b, smim18, chadla,
slc16a4, xkr4, apcdd1l, or42a8, havcr1, creld1b, il13ra2, kidins220b, si:ch211-132f19.7, greb1l, dchs1a, xcr1a.1, nectin4a, tspan5a, laynb, ptgfrna, cers4b, gabra6a, slc36a1, taar19g, phb2a, tmem131, cxcr3.2, reep1, p2ry2.2,
si:ch211-132b12.3, xpr1b, oclnb, adam8b, zgc:194202, si:dkey-100n23.5, slc30a9, dse, olfcg5, clic2, sgca, clstn2b, gabrb2b, ano11, cldn5c, ddost, npr3, adcy7, cdh31, oprl1, slc22a13b, cacna2d3, rap1b, slc47a1, gpr75,
moxd1l, trpv4, ggt5a, adgrl2b.1, olfcq17, itga9, unc5ca, gpr55a, sec22bb, trhra, lmod1a, ccr2, slc9d1, jph3b, gabrr1, taar19u, cmtm8b, dcaf17, si:ch73-61d6.3, rgs19, vangl1, ninj2, notchl, grm1a, f3b,
lta, glra4b, mxra5b, adgrl1a, smim7, tmed7, entpd1, mxra5a, adgrf6, opn1lw2, plpp2b, gramd1bb, tspan33b, tmc8, ano9b, gramd1ba, tmprss7, dnajc5gb, olfch1, adgrl3.1, rnft2, tmem263, opn7d, tlr2, tmem63ba,
pcmtd1, gnat2, si:ch73-90p23.1, slc16a5a, tmem120b, prlrb, adora3a.1, gnpat, gabrg2, slc6a22.1, syt11a, bace2, pcdh1g18, lamp5, ptprt, gpr183a, taar12c, tlr22, slc6a2, ms4a17a.8, gcnt4a, stx2b, htr2cl1, diras1b, chrna10b,
kcnn2, syt5b, fndc4a, or62b1, slc1a2b, gpr61l, slc8b1, cldn10b, grid1a, ora4, si:ch211-137a8.2, notch1a, myo9ab, si:dkey-211g8.1, plpp5, ephb2b, kcnab2b, avpr2aa, nmur1a, tacr2, lrrc4.2, slc7a8a, slc20a1a, chrng, p2ry13,
nfam1, prkcbb, mc4r, tmprss13a, kcnk12l, lgr4, chrm4b, slc25a38a, si:ch211-132p1.2, si:ch211-14i3.2, gpr78b, antxr1d, antxr1c, olfcd1, si:zfos-464b6.2, tmprss13b, gpr101, olfcq14, stx5al, gper1, rft1, alg2, palmda, or90h1, adgrg4b,
si:dkey-178e17.1, slc2a3b, slc7a10a, itpr1b, zdhhc22, rxfp1, olfcd3, cldn20, rnf128b, tgfbr2a, slc35a3a, si:ch211-129c21.1, ogfr2, itm2cb, rrh, olfcw1, lrp13a, slc39a3, zgc:162154, cldn23l, magi1b, pcdh1g2, cacng1b, si:ch1073-291c23.2, mfsd2aa,
si:ch211-223a10.1, ano10a, si:ch211-136a13.1, phlpp2, pdgfba, si:ch211-207e14.4, chrna8, vamp4, slc12a7a, rgs7b, trpc6b, si:ch211-161n3.4, ano6, pcdh11, ntrk3a, tmem216, fam163aa, or30by1, cyp2k19, cxcr1, lrp1aa, lpar6b, syt2a, asic4b, zgc:77784,
slc37a3, gpr37b, gal3st4, nmur3, gabrb1, pth2ra, prf1.8, pcdh2a8, adra1aa, fa2h, clcn3, tcirg1a, sfxn5a, ncam1a, b3gat3, pdgfbb, sh3gl3a, prtga, kcnd1, zgc:194839, trpc4a, mep1ba, gabra3, dchs1b, ccr6b,
adam10b, fam174c, slc35d1a, olfcq8, gpr35.2, abcb6a, pcdh1g30, acvr2aa, ptger3, panx1b, tas2r201.1, mfsd2al2, aplp1, paqr4a, clcn6, ephb6, atp6v0a2a, ptchd1, lman1, htr7d, dlg4a, entrep2, ptpn3, slc39a7, celsr1a,
kcnj5, si:ch73-171o20.1, asph, taar12j, ormdl1, c3ar1, clmna, pcdh2a27, uqcr10, nucb2a, gbgt1l2, gpr156, slc35d3, prkd2, rprml, adrb2b, dselb, slc6a1l, pcdh2a39, hmcn2, abch1, si:ch73-105b23.6, cldn23.2, plppr4b, plekha4,
slc17a6a, kcnab2a, rgs9b, gnrhr1, cacna1eb, cacng2b, slc26a4, or42c1, fzd4, ppm1g, ccdc167, cadm1a, tmbim6, atp6v0a1a, abca7, asic2, tmprss5, abcb7, itpr3, efna3a, slc13a5b, tmem267, si:ch211-74m13.1, pam, ccr8.1,
tspan1, sdha, slitrk6, atp6v1c1b, si:ch73-56d11.5, si:ch211-106h4.4, atp9b, kcnj1a.1, plp1b, zgc:110410, gabrr3b, tmem179ab, si:ch211-71m22.5, gria3b, si:ch211-160j14.2, sgce, entrep3, cdh11, b3gnt3.3, cyp2ae1, npy1r, cnga4, adam10a, slc35f2l, abcd1,
si:dkey-1h24.6, prf1.9, sc:d0202, zmp:0000000625, kcnj1a.2, ace, zmp:0000000662, ggt7, clstn3, slc4a4a, opn7b, slc12a10.3, adcy9b, lrp13b, ugt5c3, kcnc3a, zmp:0000001082, pcdh1a, ptprb, gpr135, trpm1a, emp1a, cmklr2, htr7a, abhd13,
tspan34b, adcy6a, herpud2, lrrc4.1, tmem88a, plcd4b, map3k12, tmem179aa, taar19j, si:dkey-166k12.1, dsc2l, asphd1, adgrg2a, ccr9b, acvr2bb, mfsd6b, c1galt1b, ndufaf2, pdgfrb, itga6a, tmed2, ifi27.8, itgam.2, lman2, ptafr,
adgrg6, gpaa1, ednrab, kcnh5b, slc30a2, mtmr4, drd3, ugt5b3, vsig10, kcnj20, pcdh20l, napga, taar20b, zgc:162698, si:dkey-6n21.13, kcnk10b, trpm3, herpud1, kcna7, abcg2a, gpr161a, taar14i, sdhdb, zmp:0000001084, atp1b2a,
atp11c, si:ch211-214p13.3, marveld1, slc6a6b, pcnx1, slc6a14, adcy1b, taar10a, chrna4a, si:ch73-233f7.1, grin2ab, si:ch211-159i8.4, cdh28, ank1b, tlr21, alg10, cnnm4b, cacna1ab, kcnn4, cnga3a, si:ch211-26b3.4, hm13, gabrp, slc6a13, adtrp,
gpr176, bdkrb2, nkain2, rxfp2b, tmem184bb.1, dpep1, kcnab1a, cldn18, kcnq4, cdh15, or63h1, slc8a2b, pcdh1b, slc39a6, cd37, galr1b, si:dkey-51a16.9, amfrb, gnrhr4, ano5b, st14a, cachd1, gria4b, ano2a, anxa1a,
hcn4l, cnp, si:ch73-56d11.3, adra2db, abca1b, taar19d, ugt5a1, srpra, slc12a6, opn1mw2, slc5a6a, ora6, tmem179bb, ddr2l, cd276, retreg2, slc22a31, fndc4b, snpha, erbb4b, tmem200a, gpr63, zdhhc14, ugt5a5, sppl2a,
slc12a8, olfcq1, ugt5e1, slc1a4, grin2ca, slc34a1b, cacng4b, ifi27.6, si:dkey-195m11.11, arhgap17a, stard10, slitrk3b, grin1b, itpr2, magi2b, adgrg4a, taar19p, sv2, tmem97, rfng, fgfr1bl, mep1bb, unc5db, slc38a10, ms4a17a.10,
tspan17, scn1lab, gabrg1, s100p, slc29a1b, srd5a2b, npbwr2b, si:ch211-171h4.6, gal3st3, pdgfc, grik3, abcg2d, taar19n, mtcl1, chodl, scn8aa, opn4xb, olfcq11, pcdh8.1, tmem200b, taar20q, pycr1a, taar19c, perp, asic1b,
pllp, si:dkey-150i13.2, mchr2a, ptch1, sstr5, telo2, abca3b, cmklr1l1, kcnv2b, lrba, ugt2a1, gbgt1l8, bckdhbl, si:dkey-117a8.1, prkcab, pkhd1l1.1, tspan9a, pigw, slc25a15b, si:dkey-174m14.3, s1pr2, cldn19, cers3a, xkr8.4, zdhhc20b,
tm6sf2a, si:dkey-204f11.3, rnf217, fermt2, si:dkey-42l23.5, mchr1a, shisa7a, ppm1aa, gbf1, marco, popdc2, or137-8, frmd3, tmem79b, epha4l, cabz01076234.2, psen2, tmem88b, abtb3a, gpr61, ttyh1, trpc5a, b3gnt5b, cysltr2b, gpr52

Identifier: GO:0016020
Parent terms: is a cellular anatomical structure
Child terms with annotated genes: annulate lamellae (1); plasma membrane (3171); clathrin-coated pit (41); outer membrane (96); extrinsic component of membrane (80); organelle membrane (1728); phagophore assembly site membrane (12); nuclear outer membrane-endoplasmic reticulum membrane network (592); coated membrane (41); side of membrane (152); plasma membrane region (544); membrane protein complex (590); membrane microdomain (56)
